# PMC8548314-41419 2021 4304 MOESM7 ESM.xls-down Cancer Vs PreC-Unnamed 18

Organism: Homo sapiens
Source: Enrichr library Rummagene signatures
Set type: gene sets mined from supplementary tables of open-access papers
Resource: https://rummagene.com/

Labelled down (590):
A2M, ACAT2, ACBD3, ACKR3, ACKR5, ACSM5, ADAM29, ADAMTS17, ADAMTS9, ADCY6, ADGRD1, ADH1A, ADH1B, ADH1C, ADH4, ADIPOQ, AFF3, AGAP1, AGK, AHI1, AK2, AKT3, ALDH1L1, AMACR, ANKRD11,
ANKRD44, ANXA2R, ANXA5, APBB1, APBB2, AQP4, ARHGAP15, ARHGAP5, ARHGEF26, ARHGEF33, ARHGEF5, ARIH2, ARMCX4, AS3MT, ASCC3, ASIC2, ATOSA, ATP2B1, BAALC, BACE1, BANP, BAZ1A, BCL7C, BDNF, BHLHE40,
BID, BMP2K, BOLA3, BORCS7, BRD3, BRMS1L, BTG4, BTNL2, C1QTNF3, CABYR, CAPRIN2, CASTOR2, CASTOR3P, CATIP, CAV2, CCDC13, CCDC178, CCDC60, CCDC85A, CCDC85C, CCN2, CD109, CD164, CD24, CDC20,
CDK13, CEBPZ, CEP83, CERS3, CFL2, CHL1, CHRM1, CHST2, CHST9, CKAP4, CLASP1, CLCF1, CLIC5, CLSTN2, CLXN, CMTM8, CNN3, COA6, COL6A2, COX11, CRHR1, CTAGE1, CTAGE15, CTAGE4, CTAGE6,
CTAGE8, CTAGE9, CYP17A1, CYP26C1, CYP2U1, CYYR1, DAAM2, DCUN1D1, DCXR, DDOST, DENND11, DENND6A, DHDDS, DHX29, DHX35, DICER1, DIPK1B, DLG2, DLG5, DMAC2L, DMTF1, DMXL1, DMXL2, DPH5, DPH6,
DRC11, DSEL, DSG1, DSG2, DSG4, DUT, DYNC1LI2, DYNLRB2, DZIP1, EBF1, EDRF1, EEF2K, EFHC1, EGFL7, EIF4B, EIF4G2, EMC1, EMP2, ENDOU, ENKUR, ENO1, ENPP4, EOLA1, EOLA2, EPB41L4A,
EPHA4, EPM2A, EPN2, EPS15, ERC2, ERCC6L2, EXD2, EYA2, EYA4, FAM111A, FAM13A, FAM174B, FAM184B, FAR2, FBXL16, FBXO30, FCGR1A, FCGR1BP, FGF13, FGF14, FHL1, FKBP4, FLVCR2, FMC1, FMC1-LUC7L2,
FOXK2, FOXN3, FOXO6, FRMD3, FRMD4A, FSD2, FTO, FZD10, FZD6, GABPB1, GATA2, GCOM1, GLIS2, GLRX5, GNG5, GNG5B, GOPC, GOSR2, GPC5, GPM6A, GPRC5D, GRIN3B, GRK3, GRM3, GRM6,
GRTP1, H2AZ1, H2AZ2, H2BC18, HAS2, HAUS2, HEATR1, HEBP1, HES6, HEXIM2, HHIP, HMGN3, HOXA3, HOXA4, HOXB6, HOXD3, HS2ST1, HSFY1, HSFY2, HSPBP1, HYI, ID2, IDS, IFNGR2, IL1R1,
IL2RA, INPP5A, INTS6, IQSEC3, IRAG2, ISL1, ITFG2, ITGA1, ITGA3, ITLN1, ITLN2, ITPRID2, ITPRIPL2, ITSN2, JAM2, JPT1, KBTBD7, KCNC4, KCNE3, KCNIP2, KCNJ8, KCNMB3, KCNQ1, KHDRBS2, KIAA1614,
KIF26B, KMT2A, KMT2E, KRT23, KRT39, LAMA1, LANCL1, LAP3, LARP6, LEO1, LGALS8, LGR4, LHFPL6, LHX4, LIMS1, LIN37, LINC02210-CRHR1, LIPA, LMNTD2, LPP, LRBA, LRP11, LRP2BP, LRRC37A, LRRC37A2,
LRRC37A3, LRRC37B, LRRC8C, LSG1, LSM5, LSS, LUC7L2, LY86, LYPD1, MAGI1, MAGI2, MALRD1, MAN1B1, MAN2C1, MAPKAPK5, MBTPS1, MCM3AP, MCMDC2, MDGA1, MEAF6, MED14, MED4, MEIS1, MEIS2, MIA2,
MICALL2, MINDY2, MLLT6, MMADHC, MOBP, MON2, MPC1, MPDZ, MRGPRF, MROH7, MRPS30, MRTFB, MSL1, MSR1, MSRB3, MTERF4, MTRF1, MUC20, MYCBP2, MYO16, MYO1H, MYO3B, MYZAP, N4BP2L2, NCAPD2,
NCBP1, NDST1, NECAB1, NEIL1, NEXN, NFIA, NINJ2, NIPA1, NIPBL, NLRP14, NOP14, NPNT, NR2E3, NSD3, NT5C3A, OGFOD3, OGFR, OGFRL1, OR2A1, OR2A4, OR2A42, OR2A7, OSBPL1A, OSGEPL1, P2RX6,
PAPLN, PAPOLA, PAQR5, PARD3, PAXBP1, PDCD6IP, PDCL, PDE4DIP, PDE5A, PDE7B, PDLIM5, PEAK1, PEF1, PER2, PFN2, PGM2L1, PGM5, PHACTR2, PHF14, PHKA2, PIEZO1, PINK1, PKN2, PLEKHG3, POLD4,
POLR2M, POPDC3, PPM1F, PPP2R2D, PPP4R1, PRKACB, PRKAG2, PRKAG3, PRKD1, PRKG1, PRSS21, PRSS23, PSMD14, PSMF1, PTDSS2, PTGFR, PTPN23, PTPRD, PTPRM, PTPRN2, QDPR, QTMAN, RAB11B, RAB11FIP2, RAB3C,
RAB40A, RAB40AL, RAB40B, RABL2A, RABL2B, RAET1E, RAET1G, RAET1L, RAPGEF3, RARA, RASAL2, RASGRF2, RASSF8, RB1, RBMS3, RBMXL2, RGMB, RHOBTB2, RIC1, RNF139, RNF207, RNF4, RPH3AL, RPL23A, RPS2,
RSRC2, RUFY1, RUSF1, RXFP1, SACS, SAPCD1, SAT1, SCIMP, SCUBE1, SDK1, SEC14L4, SEMA3B, SEMA5A, SENP8, SERAC1, SH3GL3, SH3RF3, SHF, SHPRH, SIN3A, SKA2, SLC14A2, SLC19A3, SLC22A5, SLC24A5,
SLC25A24, SLC25A28, SLC3A2, SLC46A1, SLC9A3, SMAD5, SMARCAL1, SMCHD1, SMG1, SNCAIP, SNED1, SNRK, SNRPD1, SNTG2, SNX10, SNX20, SOX12, SOX2, SOX21, SPECC1, SPOPL, SPRYD7, SPTBN1, SRGAP3, ST3GAL3,
ST7, STAB2, STAG2, STK24, STN1, STX6, STXBP5, SUN2, SYNE1, SYT1, SZT2, TATDN1, TBX5, TCF21, TCF7L2, TCTN2, TENM2, TESC, TFB1M, TFIP11, THAP7, THBS3, THBS4, THSD7A, THY1,
TIAM2, TICAM2, TIPARP, TJP1, TMC7, TMED7, TMED7-TICAM2, TMEM123, TMEM233, TMEM252, TMEM260, TMEM263, TMEM44, TMEM50B, TMEM64, TMEM67, TMEM98, TNFSF18, TNRC18, TNS2, TOM1L1, TPM1, TRAF3IP2, TRAF7, TRHDE,
TRIM37, TRIM52, TRIM7, TRPM7, TTC36, TTN, TUBA4A, U2SURP, UBA5, UBE2E1, UBR4, UBTF, UGCG, ULBP1, ULBP2, ULBP3, USP17L1, USP17L10, USP17L11, USP17L12, USP17L13, USP17L15, USP17L17, USP17L18, USP17L19,
USP17L2, USP17L20, USP17L21, USP17L22, USP17L24, USP17L25, USP17L26, USP17L27, USP17L28, USP17L29, USP17L3, USP17L30, USP17L4, USP17L5, USP17L6P, USP17L7, USP17L8, UTY, VCL, VLDLR, VPS13B, VPS33B, VPS37B, VWA8, WASL,
WDR24, WDR86, WWC2, WWOX, XBP1, ZEB1, ZNF213, ZNF280D, ZNF474, ZNF516, ZNF566, ZNF582, ZNF790, ZSCAN2, ZYX

Study: PMC8548314
